Term: cornea
Species: Mus musculus
Database: TISSUES (Jensen lab), knowledge channel; confidence from 1 to 5
Description: The transparent part of the coat of the eyeball that covers the iris and pupil and admits light to the interior.
Identifier: BTO:0000286
Parent terms: part of eye
Child terms with annotated genes: corneal epithelium (1)
Aspect: BrendaTissueOBO

Genes annotated directly (1):
- Lum (lumican): confidence 4, UniProtKB-RC

Further genes annotated to more specific terms (1):
- Dapl1 (death associated protein-like 1)
